positive regulation of vacuole organization (GO:0044090)
Homo sapiens, miEAA, GO Annotations indirect mature

microRNAs (39):
hsa-miR-4793-3p, hsa-miR-548x-3p, hsa-miR-6771-3p, hsa-miR-548ac, hsa-miR-1-3p, hsa-miR-548bb-3p, hsa-miR-4684-5p, hsa-miR-155-5p, hsa-miR-3190-5p, hsa-miR-766-3p, hsa-miR-26b-5p, hsa-miR-548am-3p, hsa-miR-132-3p, hsa-miR-6849-3p, hsa-miR-548j-3p, hsa-miR-3926, hsa-miR-548z, hsa-miR-548s, hsa-miR-769-3p, hsa-miR-7703, hsa-miR-3135a, hsa-miR-548ah-3p, hsa-miR-218-5p, hsa-miR-548aq-3p, hsa-miR-759,
hsa-miR-6512-3p, hsa-miR-6720-5p, hsa-miR-5586-3p, hsa-miR-548ae-3p, hsa-miR-6800-5p, hsa-miR-508-5p, hsa-miR-3675-3p, hsa-miR-548aj-3p, hsa-miR-548d-3p, hsa-miR-542-3p, hsa-miR-133a-3p, hsa-miR-206, hsa-miR-4797-5p, hsa-miR-548h-3p
